Organism: Homo sapiens
Source: Probes & Drugs

Targets (4):
- EGFR (epidermal growth factor receptor): covalent; biochemical pActivity 6.7; cellular pActivity 7.28
- ERBB2 (erb-b2 receptor tyrosine kinase 2): covalent; biochemical pActivity 7.0; cellular pActivity 7.0
- ERBB4 (erb-b2 receptor tyrosine kinase 4): covalent; biochemical pActivity 8.52; cellular pActivity 8.52
- JAK3 (Janus kinase 3): cellular pActivity 5.1

Compound: PD137118
